Gene list: RHJT
Species: Homo sapiens
Database: Enrichr library DepMap WG CRISPR Screens Broad CellLines 2019
Set type: genes whose CRISPR knockout reduces the fitness of a cancer cell line
Resource: https://depmap.org/

Genes (389):
CR1L, LARP1, JHY, RBM4, DNAJA1, BCL11A, MEX3A, FDFT1, SLC4A5, DLL1, DHX29, WSB2, FBXO21, SLC38A2, ARPP19, PCDHA7, VPS8, SEPHS1, CPAMD8, CYB5R4, VPS16, DCPS, LTB4R2, SMAGP, H2AC18,
CHD1, GTF2H2, TPM4, YTHDF2, TRNP1, AAAS, RAB4A, RPS6KC1, SP2, TSC22D2, USP19, COX4I1, MED15, ERCC4, ATP6V0D1, NEMF, MEAF6, LPAR2, ELOF1, VPS72, BRD2, AP1M1, FANCG, NAIP, UBA6,
COQ5, LIN54, BOLA2, IGF1R, SMUG1, CEP68, MMAB, PSME2, POC1A, CUX1, NAA40, ATP6V0E1, SLC30A9, UBE2C, FDX2, SLC25A37, FOXL2, OR4N2, TIPRL, FOXF1, TFAP2B, DPY30, LATS2, PRR22, TBC1D31,
TUBD1, CHD8, DDX39B, ESPN, TBP, MED25, MYOG, PIK3CA, SLC35E2A, EMC6, NPIPA5, FBXO28, TBL1XR1, GPR137C, KRTAP19-3, KCTD10, CENPF, RAB10, ASPM, GDI2, NDUFA13, MCTP1, EAPP, PLGLB2, LEO1,
ATXN2L, FAAP24, SLC25A19, NDUFV2, DNAAF5, PI4KB, TYMS, FUT2, H2BC18, NAGLU, OR2A1, APC, BCL2L2, MDH2, FANCA, GPAT2, ANKH, POLE3, RILPL2, NF2, TMED9, SH3RF2, SCRN2, SAP130, TRIM9,
CEP135, DAXX, RBM5, LCMT1, UBE2R2, FANCD2, PCNT, ASNS, NDUFB9, RPP25L, CLK2, CCP110, FAM234B, ADSS2, PIP5K1A, TRIP12, RPIA, NAIF1, KHSRP, JMY, MSL1, MYOD1, FBXW7, ADNP, XRCC1,
SEMA6B, TFPT, UBE2Q1, PTDSS1, CCDC106, LRRC37A2, OR1E2, TADA2B, RBSN, GALNT2, SLC25A1, UMPS, CYFIP1, FOXK1, FCHO2, RAPH1, NBPF15, PDHB, LIN52, KLF16, NEK2, PIGO, UCHL5, FUBP1, SNRPA,
COA6, GLRX3, TREML2, ANKRD17, PPIAL4G, STN1, FH, GTF2F1, TRIP13, STXBP3, THUMPD1, PAGR1, NDUFB3, DTD2, STRA13, ANKS6, CTU1, VCPIP1, PPP4R3A, KRTDAP, RFC1, HCRTR1, FKBP1A, TULP1, TADA1,
ARSB, C1orf74, CD2BP2, SRD5A3, COG6, ACOT12, FOXO1, TMEM183A, ZBTB18, CARM1, RIF1, PLAA, SETD5, RANBP3, ABT1, PTAR1, ATP6V0A1, ZNF469, MOK, FANCM, RNF123, DPH2, INTS12, PLEKHM1, NDUFAF1,
FBXW11, COPS9, STAMBP, PGLS, NSMCE4A, WDR83OS, NXT1, NISCH, SMARCA5, SMARCAL1, EAF1, HSD11B1L, CAPN9, GATAD2A, NDUFA9, XPR1, WASHC3, BRD1, RRAGA, PRAMEF5, WDR83, ACLY, PPME1, CRAMP1, RNASEH2A,
MARCHF5, LIG1, ZBTB7A, RFWD3, KCNA10, EGLN2, NPIPB5, DDX19B, PPFIA4, FAM120A2P, GPATCH1, SOX8, FBN3, MCM10, PTOV1, HOXC5, MATR3, PEF1, TP53I3, PAX3, MED24, COG7, PDSS2, FANCE, NENF,
ARF1, H2BC10, APOC1, WRAP73, OGA, CCSAP, ATP1B3, CDK8, CS, FANCI, GABPB1, SET, CEP152, TAF5L, FAAP100, ZNF506, RAD50, KCTD5, EED, PALM3, KIAA1143, DDN, KIF22, PDCD6IP, TNKS,
PSPC1, SPICE1, ABHD17A, PAXIP1, LRATD1, VPS4A, MED31, KRTAP5-9, CDKL2, CMIP, PAICS, ELOVL1, CENPS, WHAMM, C4A, FANCF, MIIP, UCN, ARHGAP11B, PPHLN1, PSMD9, TRNAU1AP, UBALD1, CCNC, HTT,
GTF3C3, SLBP, MINDY2, DNMT1, XYLT2, TVP23C, SMARCA4, EP300, AMBRA1, MCRS1, TRIM49C, SUPT20H, EMC2, TFAP2D, ATXN7L3, MICOS13, PRP4K, QRICH1, ZEB2, VPS45, DAZAP1, BTF3, TMED10, ELP4, ST13,
EML2-AS1, HDAC2, WDR48, MDM2, DNAJB6, BRD8, ATIC, BORCS8, KLHDC8A, NEK4, SREBF2, SUDS3, RAB14, SLC35G6, SIVA1, ZC3H11A, OR6C6, HS6ST1, VPS54, TOX4, NCDN, ASF1A, CAD, RBM33, LSM10,
TLK2, EXOC2, ACTA1, QKI, PGPEP1, NUFIP1, CLPS, UBE2T, FOXC2, POTEI, CIT, SGPP1, ANKRD11, PRAMEF17
